Organism: Homo sapiens
Source: Enrichr library Jensen COMPARTMENTS
Set type: proteins located in a subcellular compartment
Resource: http://compartments.jensenlab.org/

Genes (2289):
TAX1BP3, SLC35F4, COBL, GRAMD1B, DVL3, RPL19, QRSL1, IER5, MYO18B, BRWD1, POLR1E, FANCA, ABCB8, TMOD3, BICDL2, RAD51, YAP1, VLDLR, UQCC6, PCNX4, NPM1, POLR1A, TBC1D31, VCF1, TRIM41,
PPM1B, FSTL5, CACHD1, CCDC88C, OTUD7A, DTD1, SHLD2, NLRP10, PXMP4, C2CD4B, DNAJA2, PBXIP1, CEMIP, PRKAR2A, PIK3R4, PGLS, EMD, MYO10, SNRPB2, DDX10, TIMM13, PLCD1, P2RX6, CHPF, DZIP1,
TRAF3, SPIN4, REXO2, SGMS1, FBXW11, IFT22, DDX50, PSPC1, SLC39A10, ARHGAP40, STX16, ZSCAN25, NLRC5, RPL18, LMO7, ZNF174, SUZ12, ALDOC, PLK4, YWHAG, RBM39, FBXO9, SURF2, ADAT1, ATF4,
DPH6, WDR11, PDLIM7, AFG2B, LIPT2, RAI14, PCDHB5, TRMT1L, PAGE1, CROCC, POLR3E, OLA1, HFE, PGM1, SPOUT1, ANKS6, PRMT9, FAM174C, OSGEP, TCHHL1, NMD3, RPS6KA3, PLK1, CAMK2N2, HSCB,
LARP4B, ZNF74, FAM111B, NUB1, SOS1, EDRF1, NUFIP1, DDX28, IL18BP, KDM7A, GPATCH2, CCDC34, SORBS1, CUTC, TMEFF2, RCN2, AMDHD2, DNAJC6, RESF1, RAB15, TULP3, SLC28A3, LDLRAP1, RBBP8, MTMR11,
GRB10, HEY1, ILF3, FKBP11, ARHGAP10, ZCCHC10, TPR, MRPS15, MX1, FRMD8, PDRG1, SBNO1, PIMREG, IFRD2, FGF5, NUTF2, IFT20, ZXDC, PDCD7, BLOC1S6, KATNA1, SCAND3, MOB2, ZMYM4, NDE1,
SLC25A48, CEP70, LCP1, NOM1, ZNF322, GPR132, NDUFAF6, CERS5, HSD17B10, TMEM140, IL13RA2, APOB, STX17, ZNF320, CECR2, RANGAP1, NOPCHAP1, CTPS1, TIFA, SRFBP1, RTN4R, COP1, KDM5D, DEPDC7, TIGD1,
SMARCA5, RAC1, TTF1, PROCA1, HMGN5, H7BYR5, TRMT5, PITX1, RCOR3, RMP64, TFPT, RRP36, ATP6AP2, LRWD1, KIF19, WDR35, POPDC3, SIPA1L1, MFSD6, MAGED2, ARFIP2, RIMKLA, ADCY3, FEN1, CFAP36,
UBLCP1, NDEL1, POFUT4, TSPYL1, TIMELESS, DNAJC5, PRDM1, CFAP54, TPCN2, CAMLG, ANKRD49, TXN2, CISH, DHX9, VGLL3, BUD31, RAPGEF2, LIN28B, EML4, CDC42EP4, FSAF1, RETREG2, SAPCD2, PRMT7, PUM3,
RNF5, UTP18, SUPT20H, SYNE2, EDF1, C8orf48, BYSL, EMC1, GZF1, PAPSS1, INA, NPPB, ACAP2, BMAL2, PDLIM5, ZNF14, ABHD3, KRCC1, TGFB3, DENND2C, CYTH1, COLEC11, NDRG2, TFAP2C, MCOLN3,
TUT4, DNAJC2, TACC1, ECHDC3, DHRS3, TLK2, SDE2, DHRS1, AKAP11, SRSF5, GATA3, CA13, TRPC7, SPDEF, ZBTB1, MAOB, WDR83, SMAD4, ZIC4, THBS3, ZMYM1, MPHOSPH10, POFUT1, ZNF81, IK,
SREBF2, TMEM138, KEAP1, RIMKLB, SPAG1, NFATC3, RPL6, USP35, DUS3L, CTTNBP2NL, NBAS, LEUTX, NPM2, USP36, NUDT5, SLC6A17, ACTA2, CKAP5, REXO4, SCNN1D, XPC, MAP1S, GLI3, ARHGAP29, HEATR3,
TPGS2, UBL3, OSER1, CALML5, ARMCX6, SMARCB1, C11orf68, IRAK4, CTSB, SPATA32, AMPD3, SH3TC1, IFT81, UNC5CL, MLLT1, KDF1, RNF125, STAG2, NPR1, FAM169A, RBBP8NL, CNN2, KICS2, UBR4, RPS11,
ELL3, CLASP2, ATF3, PHF6, DDX55, DTL, DYNC1H1, CIART, GPR183, ARFGAP1, ARHGAP33, LSM7, NANP, MAPKAPK3, MRPL40, MBD6, EIF4A2, CBS, TNNI1, CHD3, TAF5, FMR1NB, TECPR2, ATXN2, QTGAL,
UBE2R2, ISM2, GPATCH4, NCOA5, EXOC4, KIAA1549, FOXJ2, ACVR1C, ATP13A3, LOC100652824, MYC, ZNF487, RCC2, MYSM1, THAP7, EXOSC5, ZDHHC7, SLC24A1, CDKN2A, ZFHX3, DDX59, SNUPN, HOOK3, DCTN3, ZBED1,
NFATC2, PHTF1, YBX1, VAX1, MAPKAPK2, EPGN, NAV3, MRPL3, R3HDM2, RBM3, CLMB, PCGF5, H1-0, PPCS, PLPP4, MCM2, SHANK1, ATP6V1F, TMEM63C, CA11, NVL, CEP128, SIX1, RBM20, WASHC3,
KIAA1671, GOLGA3, OLIG2, RANBP17, GLOD4, ARL13B, INTS6, MIF4GD, RPUSD2, EXOSC9, PGAP2, MPND, TRIM2, SYNPO, SLC46A3, CEP250, NPRL2, MCM3, P3H1, CEP131, SCNM1, HMCN1, TTLL1, ANKRD10, PCSK7,
GPATCH11, MED8, BRMS1, ACSL5, GP1BA, PPIB, ZBTB41, BLTP1, CDK12, TMEM132C, RSL24D1, ZNF668, ZNF12, RBBP9, S100A2, KRR1, RTF2, PJA1, HMGXB3, MRI1, RRP1B, YIF1A, EZR, FAM204A, USO1,
ELAVL1, ZNF329, PHAX, ZNF239, PTDSS2, CDK16, RPL13, KCNK6, LYSMD4, MED12, KIAA1614, MTCL3, POLR3H, TMEM242, NOL7, SLC67A2, CCDC82, C9orf85, TTBK2, ZNF148, UTP23, SCML1, VEPH1, PRKAB1, TAS2R42,
ABHD11, LIMA1, TET2, DIS3L, RELL1, NUP35, LLGL1, EYA4, RABIF, SDAD1, MYL5, KLHDC4, ZNF615, SRP54, PRKAR2B, ZFAND1, CLEC11A, ANXA5, SMAD7, NOC2L, OTULINL, NUAK1, MON2, TRAPPC14, SUN2,
PSMB5, CDIPT, PCM1, ABCF2, RBM19, MAPRE1, TAGLN2, C19orf81, CYB5B, KLHL23, FAU, ZNF407, AK9, PARVA, COL21A1, BPGM, PLEKHH1, ACAT2, SEPTIN7, RNF6, HMGA2, SPOCD1, IGFN1, LRRFIP2, TIGD6,
TMEM200C, MRRF, TMEM183A, OSGIN2, CLN6, ZNF296, NCF2, CNTROB, HEMK2, STX6, PFDN2, WDR12, OCRL, TRNAU1AP, SPC24, A2M, EFNB1, IDH3G, MSTO1, DYRK1A, RPP38, NOP16, WDR47, NSD1, ARL2,
ROR1, PRICKLE3, AKT1, MKRN2, KANSL1, SNAPC5, NSUN5, TBL3, GCH1, LRCH1, LRRC45, PHLDA2, NIFK, SYTL5, TSPYL6, ALAS1, RUSF1, SELENOF, ZNF445, EDN1, STK32B, B3GNT5, CEP152, PPID, PHC3,
CPA4, SNX7, SNX21, SNAPC3, ZCCHC3, CHMP5, LMTK2, ARL3, MAP4K3, ZFHX4, NUP133, SERPINB6, HJURP, KIF5B, LDOC1, FBXO22, MED16, FRMD4B, RRP7A, APBB3, SMG6, SMC6, CSGALNACT1, KIAA1586, ENOPH1,
HOMEZ, OLFM1, RASEF, ATXN7L2, TIPARP, SAP30L, FKBP5, MCM3AP, ABCB4, CRACR2A, CEP162, TEKT2, CDHR3, SEPTIN5, SP4, NOVA1, TSPO, WDR36, NEK8, LY6K, TOPBP1, RRS1, KRTAP25-1, KIF2B, DDX23,
MRPS14, ZSWIM1, MPHOSPH8, MDH1, MAPK3, PAIP2B, TERB2, RIOK3, CRTAP, SLC2A13, PSMD1, CCDC59, ID2, OSBPL3, EEF1B2, OGT, ACVR1, EML3, TTLL9, PES1, DIAPH3, ZNF71, CYB5D2, AFF4, DRC9,
HEATR5B, TGIF2, VPS28, BORA, RHBDD3, CCDC127, HAUS6, RNF111, RPL34, CD2AP, RPAP2, PPP2R3A, SPTAN1, DUSP6, ZC3H14, RSL1D1, GAD1, HDDC2, MEIOB, NAE1, MKRN1, TAPT1, GCKR, ZFP90, SEPTIN12,
ESAM, CCDC121, SLC16A1, FMO3, ADIPOR2, ABCD1, AMIGO3, PARN, ALYREF, HEATR1, CCDC148, PRAG1, RPL26, KIF26B, TFAP2A, CFAP95, RIOK1, DCAF1, ADAM23, CASC3, POLR2F, LUZP1, NLK, C9orf40, MT-ATP8,
MINDY3, FIRRM, SEPTIN10, ATP6V1G1, PRRX1, DNAJA1, PGM3, ZBTB8A, TTC21A, BMS1, CMSS1, SDCBP, ATXN1L, PXK, CAPS2, HAUS7, EHBP1L1, LHFPL6, STAG3, LRP4, FAM135B, ANAPC11, PNKP, PUS7L, AEN,
FKBP14, SNAP25, SRA1, PLAT, RPL26L1, CCDC125, TNFRSF21, NEFH, LRRC40, TICAM1, DLG3, MEAK7, FOXA1, CEP164, LOC81691, RPS3A, MMP9, RAMP1, RPP30, IDI1, ARID3A, BCL2L1, NEGR1, REG1A, LRCH2,
EFCAB13, CDC42, NLE1, TNKS2, SRP72, ZNF692, BRAP, GARIN5A, TMEM45A, GPN3, ZFAND2B, LSM3, FAM184A, NARF, CCDC106, PFKL, TRIM72, DNTTIP2, RFX7, UTP15, PTMS, SP110, CEP85, SHD, DIMT1,
GKAP1, NIN, KIAA0753, DMXL1, SLC35F1, ZNF800, WWC3, COL5A2, IP6K1, TSPAN12, DST, CTU2, RNF8, PPP1R7, SENP1, CFAP119, TPPP3, LMNB1, SPRYD3, ENKD1, KIF3C, ZNF207, ACTL7A, ZNF488, RIOX2,
ZNF787, KCTD4, SRRM3, CAB39, IQCB1, DDX49, ERC1, SLC13A4, BTBD10, NFE2L2, EIPR1, RRP1, ATP6AP1, MAP2, CENPU, CCP110, DAB2, SIMC1, ZBTB43, NTRK3, MYH10, HELZ, DGKH, WASL, MRPS10,
GEMIN2, SPATA17, PRNP, DEPDC1, NOTCH3, CCDC69, PHF8, MBNL1, DHX57, IFT43, KIF3B, S100A3, ZBTB33, ANKRD1, ABCC4, ALPK1, NUDCD2, ZBTB5, LRRC7, BMPR1B, CALHM6, HAVCR2, THUMPD3, CRAT, RAB11A,
ACSF2, ZZZ3, FAM117B, PRAMEF12, CRBN, LSM6, CCDC61, ATP11B, FRAS1, KCNN4, PON3, DENND5B, PALLD, TNKS, WDR55, MUC16, HIF1A, ANKRD24, DDX52, GSTO2, POLR3F, BEGAIN, COQ5, MKNK2, VWA3B,
CCDC110, BORCS6, TMA16, FLOT2, MTMR4, SMARCA4, CENPB, FAM3A, RPP25, MS4A8, TMTC2, RPL32, RPS23, CUEDC1, YBX2, DFFB, ESRRA, ERMP1, IFI27L2, PRPF38A, GAPDH, WDR3, ERBB3, TAF13, BEND7,
NEDD1, ZNF106, PHF7, SNAP91, CTDP1, PLTP, ZNF112, OGDHL, MKKS, ANAPC7, SRSF9, RBL2, KYAT3, CCDC24, PPDPF, FAR2, FBXO32, INCENP, TSR2, ZNF274, DNAL4, CCDC175, MEGF6, RRP12, RMDN1,
MBP, SLAIN2, MARCHF7, PYCARD, THSD4, RPS6KA6, CCNB2, CCDC15, UTP11, DNAJB2, TBCA, OFD1, APOA4, DHRS4, ARL6IP6, GINS4, PALB2, KBTBD2, MSRA, ZNF750, P2RY11, PPP1R12A, OSBP, MRM2, SLC1A3,
GINM1, FAM53A, TLN1, ZNF846, SIPA1, TIAM2, NUSAP1, NUCLEOLIN, TUB, H1-10, DDC, PLCD4, SDHAF3, BCAR3, TSPYL2, MIS18BP1, ATP2B1, PHF3, ENSA, TBC1D20, DAP3, TSPAN33, RPS26, RPL8, ZNF654,
RHBDL1, ARHGAP39, ADPGK, MKI67, RBMX2, RPL13A, MED27, CCT5, NTAN1, ZBTB37, ZC4H2, ZBED10P, TSLIG3C, RAE1, PSMB3, TOP1, F13A1, RAP1GAP2, PWP1, LBX2, YOD1, MAP4, CYP20A1, IRS1, KPNA4,
STRN, KATNB1, PPP4R1L, ZNF678, GSKIP, FBF1, DDX27, WDR33, HAS3, FGD4, TRPM2, AKAP9, DCUN1D5, TNRC18, POLR1G, AVEN, DTNBP1, NAP1L3, ZNF75A, ID3, NSUN3, ADGRB2, KBTBD7, PRMT5, CHST15,
IDO1, TBC1D9, CCDC136, TMEM97, HDHD3, SIRT6, CDK5RAP3, CADM4, C21orf91, MEOX1, MED7, FANCG, LARP4, RPL9, BLTP3A, F11R, PRKRIP1, HMMR, KAZN, CHMP1A, UBFD1, TMEM42, LEO1, ZC3H4, CGAS,
STAC3, DHX35, KANSL2, ARHGAP11A, DPY19L3, COL11A1, GORAB, BRF2, SOCS7, NOL6, ATP6V1H, ZNF268, TOP2A, SERPINB1, SH3PXD2B, SEPTIN2, SELENOH, RYK, FOXM1, GIT2, ENOX2, RETREG3, B4DUG6, RAB23, VPS37A,
RLF, STPG1, MRPL4, ANKEF1, MPHOSPH9, CCDC167, HSD17B1, GPR157, LAD1, CHD2, TTC28, SZT2, TLR5, N4BP3, RNF115, TRIM69, CGREF1, HAUS2, SCYL3, SETD7, ABCC8, TENT4A, ZNF77, TNFAIP3, ANOS1,
DCTN2, DCAF13, INPP1, TIMM17B, PNPLA3, TMEM35B, XPO6, NOC4L, FLNB, GTPBP4, LRRC23, CDKL2, GNL2, SYNE1, SNX30, APEH, COA4, ZNF16, CNNM4, SUCO, GYG2, RCC1, C2CD2L, URB2, PLEKHA4,
PACS1, GNL3, NUP188, LARS2, LYST, DBN1, LPIN2, NRG2, OBSL1, DZIP1L, OTUD7B, PPP1R14A, MLH1, GRWD1, CEP20, UBE2T, PPFIA4, MTDH, ETV4, KCTD17, MAP7, GRAMD2A, CCDC86, MYOG, GALNT11,
ZNF366, AGPS, BIRC2, STAT1, APOL6, TXNDC2, LRIF1, ZNF749, ZNF408, SMTN, PCNT, LAS1L, CEP192, MRPL34, TBC1D22B, TEX35, ZNF76, CRIPT, DNAJC14, CYLD, SMU1, MACIR, CSPP1, GPATCH3, LANCL1,
EIF2S2, MAP3K10, MAF1, LSM14B, METTL5, C10orf95, GREB1L, SIGIRR, GPX7, ENTPD1, RUNX3, RPL7A, MAP3K9, ZNF341, ZNF669, ALG2, A8MUH5, TOP6BL, ODF2, HPS4, FLNA, ERGIC2, CSNK1D, APBA2, DHDH,
ARHGEF28, VSIG4, WASF1, TRUB1, PTPN11, IFT46, PDE12, DTX3, ST8SIA2, PWP2, KIFC1, FADS3, LRRC71, CCDC66, E2F5, DDX24, NDUFB4, NOP2, INTS6L, CCDC149, CETN3, AKTIP, DYNC1LI2, GTF3C1, CEP97,
BRF1, TAF1A, DYNC1I2, HNRNPU, CKAP2L, ATOSB, IPO4, HPF1, DCLRE1A, VPS50, PNPLA7, ZNF331, AGA, LYAR, USP28, ETFRF1, ALMS1, TMEM186, METTL1, CCDC40, TMEM116, SHMT2, RAB8A, ACTN1, SEPHS2,
TUBGCP2, PITPNM3, CERCAM, CRYBG1, BCLAF1, PPFIA3, CUEDC2, MRPL23, TRIM68, MAPKBP1, CRELD1, SIRT7, RFNG, HSPA12B, ADIPOR1, ANKRD45, E2F1, DGCR8, KIF18A, NOL10, NEK1, GPBP1, SMIM20, IQSEC1, METRN,
CRAMP1, PAWR, ZNF146, RPN1, UBE2K, RBM34, RNF213, CRY1, CDC7, HEXD, SHOX2, MED20, ZSCAN22, HSPA4L, ARAP2, RPL21, VRK1, PUM2, IGF2, TEX264, RREB1, FCHSD2, CRIP2, TOX4, KLHL21,
TANK, RBM28, GANC, LBR, LRRC41, NCAPG, MALT1, TOM1, PHACTR2, SUMO1, TAF4B, DDX41, PDE4D, NCOA4, CEP68, NUP107, LRRC14, RAB11FIP5, POLR2G, ACTN4, STARD13, RIC8B, CPT2, YEATS4, BEND4,
PGRMC2, CENPBD1P, NOP53, TCEA1, SLC30A5, EFCAB7, PIBF1, SMO, AKIRIN1, ARMC9, SLC7A10, ZNF354A, GNB5, ANKRD40, SCG2, CMAS, EBNA1BP2, ZNF185, CDC42EP3, KLK6, BNIP2, AXIN1, CNTRL, GCLC, OSCP1,
PTPN6, FRYL, LRP1, PLD3, EPCAM, N4BP2, SHC1, FAM76B, MCM10, ADPRH, XRCC4, GFM1, SCAF11, AGPAT4, URB1, TOR1AIP1, FLII, TNNC1, STN1, GIGYF1, HIPK1, HGD, TM4SF18, BRIP1, NUDT8,
CHLSN, ZNF404, MDN1, EMC2, RPL22L1, MRPL17, AIDA, RAPSN, DDX31, TMEM205, CDCA7L, NAA10, NSA2, IQGAP3, GSN, DNHD1, ANKFN1, ZNF142, ZMYND15, CCDC38, FAAH2, MPHOSPH6, CSRNP3, PPM1E, ANKRD23,
SSH3, PRKCI, SEPTIN3, ONECUT2, TMEM143, CLK4, KCNC4, FRMD1, SYNJ1, TMEM37, RABGAP1L, PIM1, PAFAH1B2, INPP5F, RNF157, MIB1, SERGEF, SIX2, MIEN1, NFIC, ZBTB4, TRAPPC11, EXOSC10, PSMA1, LINGO2,
C2orf68, FAM13A, MTCL2, DRGX, DHRSX, FBXW10B, RIN2, MIX23, APEX2, CC2D1A, SEPTIN9, C1RL, BARD1, SPNS1, DAPK1, KANSL3, ZNF593, SMC1A, CNKSR3, CD2, ADCK2, METTL25B, NUP153, SCN4A, IPMK,
CTSV, N4BP1, POU6F1, TDRKH, APEX1, ZNF280C, USP44, CDCA8, NAA60, TMEM120B, DNAJC21, VILL, ADAR, ZNF519, PSMD9, GTF2B, BCAR1, PKNOX1, VPS25, DDAH1, VSTM2L, MPZL1, TRA2A, OSR1, GPX8,
RPS19BP1, TXN, LURAP1L, SNX5, ARFGAP2, ZNF507, TRIM71, EXD3, MAD1L1, GNL3L, PARS2, TRAPPC8, ZC3H12C, XRN2, EWSR1, ZBTB16, RBBP5, CDC42EP2, TRPC4AP, VGLL4, REG1B, TMC3, CDS1, C12orf43, POLR1F,
TRIM38, TCEA2, CYB5D1, H1-2, CPNE3, ATPAF1, PSMD13, COG7, TCERG1, UQCC1, RNF25, TMX4, NUDT16, EP400, GRB2, ANKAR, BARX2, FABP2, COPZ1, ACVR2B, TYSND1, PKN2, PCYT2, CIPC, TBX18,
SNAP29, FSD1L, TXLNA, USF3, CARNMT1, INTS14, ERAL1, LPIN1, LARP6, IGBP1, SHCBP1, ERP29, AFAP1, TATDN3, CEP350, CALD1, BCO2, GRK5, TMEM115, UBXN11, PSMD10, ICE1, MAP2K5, C2CD3, GPR137,
NUAK2, AGPAT2, ANGPT4, ABHD10, NT5C3B, PPIL3, SELENBP1, CIB2, ATF7IP2, CREB3L4, SETMAR, DDX21, MARCKS, GNPAT, PRC1, TMEM109, SH3BP2, NGDN, TMEM131L, RPL5, AGAP2, BRIX1, CPE, TBCK, FAM32A,
FEZ2, LEMD2, TNFAIP1, AHDC1, UXT, RAPH1, KAT8, NFS1, NMT1, SAXO6, CMPK1, KIF1B, FTH1, DIAPH2, DNAJB9, FAM131A, HMGA1, ABTB1, C1orf159, RNF141, FAM91A1, KLK10, NUDT6, LIAT1, SMIM8,
DCXR, MCEE, CRACDL, C5orf24, BTNL8, GAS6, ZNF347, CCDC57, XPO1, MEAF6, HINT3, SYTL3, RB1CC1, TBC1D13, MMP15, EXOC3-AS1, ZSCAN1, ABHD14B, GSDMC, AKAP7, IL33, WBP1L, CHMP6, RPP25L, ING3,
NCKAP5, ZNF44, ZCCHC9, FNIP2, CFAP97, RAB6A, INPP4B, MRPL53, PHAF1, PHF2, XKR4, PDGFA, ATG4A, GYS1, CASP6, ZC2HC1A, AKR1A1, RIN1, WDFY3, NFKBIE, NBEAL1, SLC35F3, BBLN, SLC10A7, CEP290,
PBDC1, XIRP1, RETSAT, C1orf50, PDE8B, TSEN15, KCNJ8, CAGE1, ZBED5, DLGAP5, POLR1B, KREMEN2, PELO, ZNF292, NOL8, DEPDC4, ZNF397, TRAF4, P2RX4, ELL2, ETV6, RPL7L1, ZRANB3, MMP24, PSTK,
ORC4, VWA5A, DKC1, TMX1, SENP5, SDR9C7, GON7, TMEM223, KNSTRN, FEZ1, NCAPD2, ALKBH2, LATS2, UBE2Q1, LCOR, RASSF4, ANXA1, EFCAB14, WDR37, NELL2, ZBTB49, NIT2, TUBGCP5, TMPO, PIAS1,
EEIG2, BMAL1, TRAF6, PSMA3, TYMSOS, PRRC2C, FKBP15, RPL18A, STK26, TRIM52, KIF5C, MED12L, SPATA2, MORN1, RPAIN, NXF1, PELI3, VANGL1, DHX37, NHERF1, DDA1, CENPQ, C22orf46P, CNFN, TMEM187,
IFI16, ABCF3, KIF18B, UTP6, PLA2G6, CLNS1A, NOP14, CPN1, ANKRD37, FTSJ3, RSRC2, CSTB, SURF6, MRPL18, ARL14EP, WDR74, NSRP1, FBXO30, COIL, NUP62, DENND1C, FHL2, PDZD8, TTK, DCTN6,
ZNF577, S100A13, ATG5, FNDC7, PRSS12, SPRY2, ACTN2, DEMA1, PNO1, MRPS23, AUNIP, LRRC47, ZNF140, PSAP, HOXC8, ANKZF1, SIPA1L3, TMEM25, SNRPA, DNAJC28, PODXL, EIF3A, BFSP1, NPM3, INO80C,
THAP12, PHF20, RNFT1, ZNF766, DDHD2, PEX14, ZNF213, KARS1, AATF, NAP1L1, CAMSAP2, S100A14, DCTN4, STX8, STARD7, RPF2, ACADS, HMGN2, SENP3, TMEM17, HAND1, CCM2, C1D, ZNF263, ALKBH8,
NDRG4, DENND2B, MRPS9, ICE2, IL37, KNTC1, DCAF10, ZNF652, TSG101, SAMD15, FHIT, C19orf25, NOP9, AHCTF1, TAOK2, SYNJ2, TARS1, PPP1R12B, HOMER2, NDRG1, LRP12, TCHP, GFPT1, SCAI, VPS45,
TCOF1, RBM18, WAPL, AKAP4, RNMT, CSK, EED, HELQ, ASAP1, LAMB3, TMEM175, SLC6A15, CCDC77, SRPK2, PRSS8, ACTL6B, SPRY3, RNASEH1, RABL6, SLC1A4, TSPOAP1, PEAR1, CYP4F2, SMPDL3A, PROS1,
SQLE, INPP5J, BHLHE40, MYCBP, THYN1, CLIP1, TRMT6, TACSTD2, SRPX2, TLCD2, SNAPIN, ZNF275, FBXO11, MPRIP, GLCCI1, RPUSD3, PXN, SANBR, NME8, MYH15, AHSA2P, RSPH4A, PAFAH1B1, GANAB, NCAN,
AAAS, ZNF181, VWA5B2, TBC1D9B, DNAL1, LONRF1, EEF1D, HIRIP3, DFFA, BUD23, SPTY2D1, SSB, DPYSL2, FAM131C, MYO5A, BKGD, SIGLEC10, AMDHD1, MYBL1, RPS6KA2, SCLT1, CERS2, KLC3, RDM1, AK5,
SNX16, GLIPR2, DMAC2, CDC5L, SLC16A3, SLC38A6, PCIF1, ELMO1, STON2, CWC27, LGI2, ODF2L, ADM, ZFP62, GPRC5B, PELP1, RRN3, CCDC171, CFLAR, DDX51, CPS1, DNTTIP1, SCML2, EVC, NUCB1,
ZCCHC2, B4GALNT4, FIGNL1, MCRS1, TTC39A, DEAF1, RABAC1, LZTS1, MXI1, TWSG1, THAP6, ZNF768, CCDC12, SLC29A4, NHSL3, ACACA, NOL11, TOR1A, EIF2B4, DENND10, BBOF1, CAPRIN2, KRI1, UGT8, BZW2,
AS3MT, ZNF701, TMEM170B, SUPT16H, PDGFRL, TTC27, TRIM3, NR4A1, NOLC1, ABI3BP, TET1, AXIN2, CLDND1, MRPS31, NTMT2, DYNC2I1, ZMYM2, ESF1, ATAD1, TNFRSF12A, MCL1, ING1, RNF32-DT, LBH, FRMD5,
WDCP, UBTF, C2CD5, SUSD1, SLC75A1, ZNF124, TEKT5, CENPE, CDIP1, MRTO4, CELF2, RGS12, MUS81, EOGT, CDKN1B, PALM3, NUP155, NKRF, TMEM154, CENPH, ARFGEF2, TMA7, DMP1, RENBP, FAM216A,
TERF1, MAFB, NIBAN2, RMC1, LCORL, POLR2C, SLC38A10, NOP56, ZNF622, UTP3, ALG14, PMS1, ADPRHL1, TRDMT1, KALRN, C5orf22, CEP57, RECQL5, LIG1, UBXN6, TMEM79, SSBP4, PGRMC1, PDIA5, BCAM,
DGLUCY, ZEB2, DGAT1, CRYL1, NFE2, STEEP1, ZNF670, SLC19A2, ZNF280D, FAM161A, SKP2, TIMCC, ZNF354C, OARD1, SMDT1, ZBTB18, DNAH5, CCDC71, MAPDA, DOCK9, PTAR1, DDX47, BBS4, GAR1, CABYR,
PDCD11, HS1BP3, PSMD12, BCO1, BCL9L, RAPGEFL1, ROBO2, NSMAF, COX10, RPL10A, ACTL9, IL17RC, TREX1, DPF2, WDR18, CDC14B, RAB29, RRP15, CCNL2, ZNF521, TMOD2, CASP8, SLFN13, CDC45, GTF2F2,
TCTN1, SLIT2, SPG11, CAMTA2, EYA2, MAP7D3, MAPK1, TACC3, SUB1, NFIB, OPTN, KCTD6, PGC, FAM111A, WWC2, ZNF484, ZC3HC1, CNN3, FNDC9, DACH1, TSEN2, DECR2, NRIP1, KNOP1, INTS4,
TRO, RPL4, C9orf72, ATG10, UBE2M, KIAA0930, NUP50, ATOSA, SERINC5, SVIL, BRDT, RFLNB, FAM193B, SLC7A5, SRP14, KXD1, RPL3, SGF29, NECTIN3, FZR1, ADORA1, TGDS, ZNF277, MED21, HINT2,
FBXO43, LRP5, ARPP21, CDV3, MARCKSL1, PFDN1, BAZ1B, JTB, NAXD, ZC3H8, TTI2, OAZ1, JAZF1, STRN3, TXNRD1, EMC3, MICALL2, MXRA8, ENGASE, ANO7, PARP2, DKK1, ZNF428, NACC2, LRRC34,
HMGB3, PRDM10, CWC25, SCN3B, BTN3A3, ORC1, HARBI1, SYTL4, DTWD1, APTX, CKAP2, TACC2, PRSS23, RHOF, ERCC6L, SNX15, LHFPL2, PMS2, ERICH1, RARA, CCBE1, SH3RF3, ATE1, CASTOR1, USP37,
DDX18, KDM2A, CCDC117, PDLIM4, KIF9, ZNF415, PIGO, AURKA, NKIRAS2, DLK1, DYNC1LI1, CHCHD1, MSL3, MYH9, ECT2, TAF1D, KPNB1, CEP170, PHF12, KIFAP3, POM121C, CCDC137, TLE1, NPFFR2, PSMB4,
GET3, EMC6, ATP2C1, RAB22A, ASRGL1, PAN3, HES6, EXOC1, NUDT17, ARID5A, KDM4A, LTBP1, STOX1, EEFSEC, ABHD18, IPO5, CDK5RAP2, PTPN18, C2orf42, EIF2B5, RGMA, CSKMT, CYB5R1, NOP58, MYBBP1A,
JADE3, MAK16, BRINP1, ATP8B2, DAO, YIPF6, SKA1, MBIP, KMT5A, KLHL35, ZNF276, ZC3H15, NOAZFP, TMT1B, CNOT10, SPATS2L, TMEM201, ZNF837, TMTC3, ADNP, ATP9A, ACADVL, EVI2B, ZDHHC18, TBC1D19,
WDR93, ARL6, CAMK4, SFR1, RRP8, TRIB3, PIGR, FANCL, EIF3L, STK33, VMA22, MARK3, TCTN3, RAB11FIP3, CATSPERQ, INO80E, SPICE1, ZSCAN12, TUBGCP4, PPP2R1B, G6PD, ZCCHC7, UBR3, ADAMTS20, ZNF687,
EN1, CDC42EP1, CEP120, ACOX1, EYA3, IMP3, PACRGL, MTBP, GSS, MAD2L1BP, PLPPR5, SS18L2, GSTM3, PFKFB4

Set: Intracellular organelle part
